GO term: phosphate ion transmembrane transport
Species: Pseudomonas aeruginosa PAO1
Database: Gene Ontology annotations
Description: The process in which a phosphate is transported across a membrane.
Identifier: GO:0035435
Synonyms: phosphate ion membrane transport
Parent terms: is a phosphate ion transport; is a transmembrane transport
Aspect: biological process
Evidence codes: IBA biological aspect of ancestor; IEA electronic annotation

Genes annotated directly (2):
- pstA (phosphate ABC transporter permease): involved in, IEA
- pstB (phosphate ABC transporter ATP-binding protein): involved in, IEA

Genes annotated directly: involved in, IBA (4):
- glpT (sn-glycerol-3-phosphate transporter)
- PA0450 (phosphate transporter)
- PA4292 (phosphate transporter)
- PA5207 (phosphate transporter)
